microRNA set: AAGUGCA
Species: Mus musculus
Database: miEAA, miRBase Seed family mature

microRNAs (2):
- mmu-miR-291b-3p
- mmu-miR-350-5p
